Organism: Homo sapiens
Source: Probes & Drugs

Targets (7):
- AGTR1 (angiotensin II receptor type 1): biochemical pActivity 4.88
- AMPC: biochemical pActivity 4.4
- HSD17B10 (hydroxysteroid 17-beta dehydrogenase 10): biochemical pActivity 4.4
- HTT (huntingtin): biochemical pActivity 5.0
- LMNA (lamin A/C): biochemical pActivity 5.0
- TGR: biochemical pActivity 4.6
- TSHR (thyroid stimulating hormone receptor): biochemical pActivity 4.6

Compound: CL-422954
